Gene set: PMC9712660-41598 2022 24985 MOESM1 ESM.xlsx-A549 Top 5-35 Common Elements In Esomep UP And Pirfenidone UP
Species: Homo sapiens
Database: Enrichr library Rummagene signatures
Study: PMC9712660
Set type: gene sets mined from supplementary tables of open-access papers
Resource: https://rummagene.com/

Labelled up (35):
GLB1, OXSM, MT2A, CRLF3, NOC3L, GATA4, ERP29, PARP4, ATF5, F2RL1, MBNL2, PLEKHJ1, GLTP, CCT4, DDHD2, TCTN1, AKIRIN1, SFXN1, LRP4, BLTP2, TIGAR, VEZF1, CD320, MT1X, CCT6B,
NDUFS3, LSM7, TBC1D5, CHMP2B, MAN1B1, OXTR, AKAP12, ST3GAL5, DDOST, CSTPP1
